Gene set: RRP12
Species: Homo sapiens
Database: Enrichr library BioPlex 2017
Set type: proteins that physically interact with the named protein or belong to its complex
Resource: http://bioplex.hms.harvard.edu/

Genes (23):
- BYSL (bystin like)
- CHCHD10 (coiled-coil-helix-coiled-coil-helix domain containing 10)
- FGF3 (fibroblast growth factor 3)
- FGF8 (fibroblast growth factor 8)
- FMR1NB (FMR1 neighbor)
- GPATCH4 (G-patch domain containing 4 (gene/pseudogene))
- H1-1 (H1.1 linker histone, cluster member)
- H1-4 (H1.4 linker histone, cluster member)
- H1-6 (H1.6 linker histone, cluster member)
- NIFK (nucleolar protein interacting with the FHA domain of MKI67)
- PDGFB (platelet derived growth factor subunit B)
- PRR11 (proline rich 11)
- RPL7 (ribosomal protein L7)
- RPS14 (ribosomal protein S14)
- RPS2 (ribosomal protein S2)
- RRP8 (ribosomal RNA processing 8)
- SART3 (spliceosome associated factor 3, U4/U6 recycling protein)
- SCN3B (sodium voltage-gated channel beta subunit 3)
- TNFRSF13B (TNF receptor superfamily member 13B)
- TNFRSF1A (TNF receptor superfamily member 1A)
- TSR1 (TSR1 ribosome maturation factor)
- WDR5B (WD repeat domain 5B)
- ZNF324B (zinc finger protein 324B)
